# glutamate-tRNA(Gln) ligase activity

Organism: Homo sapiens
Source: Gene Ontology annotations
Aspect: molecular function
Evidence codes: IDA direct assay; IEA electronic annotation

Catalysis of the reaction: tRNA(Glx) + L-glutamate + ATP = glutamyl-tRNA(Glx) + diphosphate + AMP.

Genes annotated directly (1):
- EARS2 (glutamyl-tRNA synthetase 2, mitochondrial): enables, IDA PMID:19805282; IEA

Identifier: GO:0050561
Synonyms: glutamate-tRNAGln ligase activity
Parent terms: is a aminoacyl-tRNA ligase activity
